Gene set: MCM core complex
Species: Homo sapiens
Database: Enrichr library Jensen COMPARTMENTS
Set type: proteins located in a subcellular compartment
Resource: http://compartments.jensenlab.org/

Genes (15):
MCMBP, LMNB2, TIPIN, CDC6, MCM6, TIMELESS, TENT4A, GLI3, GAN, CDT1, CDC45, MCM3, MCM2, MCM7, MCM4
